Organism: Homo sapiens
Source: DrugCentral

Targets (5):
- S1PR3 (sphingosine-1-phosphate receptor 3): modulator; pEC50 3; gpcr
- S1PR5 (sphingosine-1-phosphate receptor 5): modulator; mechanism of action; pEC50 9.009; gpcr
- S1PR4 (sphingosine-1-phosphate receptor 4): modulator; pEC50 6.125; gpcr
- S1PR2 (sphingosine-1-phosphate receptor 2): modulator; pEC50 4; gpcr
- S1PR1 (sphingosine-1-phosphate receptor 1): modulator; mechanism of action; pEC50 9.409; gpcr

Compound: siponimod
